# proton-transporting ATP synthase complex assembly

Organism: Candida tropicalis MYA-3404
Source: Gene Ontology annotations
Aspect: biological process
Evidence codes: IEA electronic annotation

The aggregation, arrangement and bonding together of a proton-transporting ATP synthase (also known as F-type ATPase), a two-sector ATPase found in the inner membrane of mitochondria and chloroplasts, and in bacterial plasma membranes.

Genes annotated directly (1):
- CTRG_04640 (ATP synthase complex assembly protein): acts upstream of or within, IEA

Further genes annotated to more specific terms (1):
CTRG_03104

Identifier: GO:0043461
Synonyms: F-type ATPase complex assembly
Parent terms: is a proton-transporting two-sector ATPase complex assembly
Child terms with annotated genes: mitochondrial proton-transporting ATP synthase complex assembly (1)
